cerebellar granular layer structural organization
Homo sapiens, Harmonizome dataset GO Biological Process Annotations 2015

The process that contributes to the act of creating the structural organization of the cerebellar granule layer. This process pertains to the physical shaping of a rudimentary structure. The granular layer is the innermost layer of the cerebellar cortex. This layer contains densely packed small neurons, mostly granule cells. Some Golgi cells are found at the outer border. Granule neurons send parallel fibers to the upper molecular layer, where they synapse with Purkinje cell dendrites. Mossy fibers from the pontine nuclei in the white matter synapse with granule cell axons, Golgi cell axons and unipolar brush interneuron axons at cerebellar glomeruli in the granule cell layer. (Gene Ontology, GO_0021685)

Link: http://amigo.geneontology.org/amigo/term/GO:0021685
Set type: biological process

Genes (1):
KIF14
